NONHSAG041310
Homo sapiens, miEAA, NPInter mature

microRNAs (2):
hsa-miR-362-5p, hsa-miR-329-3p
